Relations of Homo sapiens ATG9A in MSigDB transcription factor motif sets, through Pathway Commons

ATG9A has its expression controlled by FOXO4; GTF3A; MAX; MYB; MYC; REPIN1.